Organism: Drosophila melanogaster
Source: FlyEnrichr library GO Molecular Function 2018
Set type: genes annotated to a Gene Ontology molecular function

Genes (139):
- Aduk (Another Drosophila Unc-51-like kinase)
- Ask1 (Apoptotic signal-regulating kinase 1)
- Atg1 (Autophagy-related 1)
- aux (auxilin)
- awd (abnormal wing discs)
- babo (baboon)
- ball (ballchen)
- bsd (back seat driver)
- bsk (basket)
- BubR1 (Bub1-related kinase)
- Cdc7 (Cdc7 kinase)
- cdi (center divider)
- Cdk1 (Cyclin-dependent kinase 1)
- CG11099 (uncharacterized protein)
- CG1271 (uncharacterized protein)
- CG13369 (uncharacterized protein)
- CG17010 (uncharacterized protein)
- CG2201 (uncharacterized protein)
- CG31140 (uncharacterized protein)
- CG31145 (uncharacterized protein)
- CG3631 (uncharacterized protein)
- CG42366 (uncharacterized protein)
- CG4945 (uncharacterized protein)
- CG7236 (uncharacterized protein)
- CG8298 (uncharacterized protein)
- CG8565 (uncharacterized protein)
- CG9222 (uncharacterized protein)
- CG9886 (uncharacterized protein)
- CG9961 (uncharacterized protein)
- CkIIbeta (Casein kinase II beta subunit)
- Coq8 (Coenzyme Q8)
- CycA (Cyclin A)
- CycB (Cyclin B)
- CycB3 (Cyclin B3)
- CycD (Cyclin D)
- CycE (Cyclin E)
- CycG (Cyclin G)
- CycJ (Cyclin J)
- Dgk (Diacyl glycerol kinase)
- Dgkepsilon (Diacyl glycerol kinase epsilon)
- dnk (deoxyribonucleoside kinase)
- Doa (Darkener of apricot)
- Dolk (Dolichol kinase)
- dop (drop out)
- Dpck (Dephospho-CoA kinase)
- Dsor1 (Downstream of raf1)
- Dyrk2 (Dual-specificity tyrosine phosphorylation-regulated kinase 2)
- eas (easily shocked)
- Eip63E (Ecdysone-induced protein 63E)
- fbl (fumble)
- fj (four-jointed)
- fwd (four wheel drive)
- Galk (Galactokinase)
- Gcn2 (Gcn2)
- gek (genghis khan)
- Gk1 (Glycerol kinase 1)
- Gk2 (Glycerol kinase 2)
- grp (grapes)
- gwl (greatwall)
- hep (hemipterous)
- Hipk (Homeodomain interacting protein kinase)
- hppy (happyhour)
- IKKbeta (I-kappaB kinase beta)
- IKKepsilon (I-kappaB kinase epsilon)
- Ilk (Integrin linked kinase)
- Ipk1 (Inositol phosphate kinase 1)
- Ire1 (Inositol-requiring enzyme-1)
- kri (krishah)
- ksr (kinase suppressor of ras)
- l(1)G0196 (lethal (1) G0196)
- l(2)k01209 (lethal (2) k01209)
- lic (licorne)
- LIMK1 (LIM domain kinase 1)
- Lk6 (Lk6 kinase)
- Lkb1 (Lkb1 kinase)
- lok (loki)
- Lrrk (Leucine-rich repeat kinase)
- MAPk-Ak2 (MAP kinase activated protein-kinase-2)
- mbt (mushroom bodies tiny)
- mei-41 (meiotic 41)
- meng (meng-po)
- mnb (minibrain)
- Mos (Mos oncogene)
- Mps1 (Monopolar spindle 1)
- Mvk (Mevalonate kinase)
- Myt1 (Myt1)
- Nadk1a (NAD kinase 1a)
- Nadk1b (NAD kinase 1b)
- Nadk2 (NAD kinase 2, mitochondrial)
- Nak (Numb-associated kinase)
- ninaC (neither inactivation nor afterpotential C)
- Nipped-A (Nipped-A)
- nmo (nemo)
- nonC (no-on-and-no-off transient C)
- otk (off-track)
- Papss (PAPS synthetase)
- Pask (PAS kinase)
- Pdk (Pyruvate dehydrogenase kinase)
- Pdxk (Pyridoxal kinase)
- PEK (pancreatic eIF-2alpha kinase)
- Pgk (Phosphoglycerate kinase)
- Pi3K59F (Phosphatidylinositol 3-kinase 59F)
- Pi3K68D (Phosphatidylinositol 3-kinase 68D)
- Pi3K92E (Phosphatidylinositol 3-kinase 92E)
- Pi4KIIIalpha (Phosphatidylinositol 4-kinase III alpha)
- Pink1 (PTEN-induced putative kinase 1)
- Pkn (Protein kinase N)
- pll (pelle)
- Pmvk (Phosphomevalonate kinase)
- polo (polo)
- Ppat-Dpck (Bifunctional Phosphopantetheine adenylyltransferase - Dephospho-CoA kinase)
- Prp4k (Pre-mRNA processing factor 4 kinase)
- put (punt)
- rdgA (retinal degeneration A)
- Rfk (Riboflavin kinase)
- rl (rolled)
- SAK (Sak kinase)
- sax (saxophone)
- Sk1 (Sphingosine kinase 1)
- Sk2 (Sphingosine kinase 2)
- Slob (Slowpoke binding protein)
- slpr (slipper)
- Sps1 (Selenophosphate synthetase 1)
- Sps2 (Selenophosphate synthetase 2)
- sqa (spaghetti-squash activator)
- Srpk79D (Serine-arginine protein kinase at 79D)
- Ssl (Suppressor of Stellate-like)
- Tak1 (TGF-beta activated kinase 1)
- Takl1 (Tak1-like 1)
- Takl2 (Tak1-like 2)
- Tao (Tao)
- tefu (telomere fusion)
- Tlk (Tousled-like kinase)
- mTor (mechanistic Target of rapamycin)
- Tssk (Testis-specific serine/threonine kinase)
- Wee1 (Wee1 kinase)
- wit (wishful thinking)
- wnd (wallenda)
- Wnk (Wnk kinase)

Set: kinase activity (GO:0016301)
